amino acid import
Xenopus tropicalis, Gene Ontology annotations

The directed movement of amino acids into a cell or organelle.

Identifier: GO:0043090
Synonyms: amino acid uptake
Parent terms: is a amino acid transport
Aspect: biological process
Evidence codes: ISS sequence or structural similarity

Genes annotated directly (1):
- slc38a2 (solute carrier family 38 member 2): acts upstream of or within, ISS
